Phenotype: wing vein L1
Species: Drosophila melanogaster
Database: FlyBase phenotype annotations (phenotypic class, or the anatomical structure affected)
Description: Anterior longitudinal vein of the wing blade. It is contiguous with the distal costal vein, which follows the anterior wing margin, and posterior to the proximal costal vein.
Identifier: FBbt:00004759
Synonyms: radius 1; wing vein R1
Parent terms: is a longitudinal vein

Genes whose perturbation gives this phenotype (17):
- ara (araucan): ara<DFM3> PMID:8620542
- costakink (costakink): costakink<18>; costakink<5>; costakink<4>; 1 more
- hiw (highwire): hiw<052> (somatic clone, conditional) PMID:24958874
- inv (invected): inv<W> PMID:7630417
- svr (silver): svr<poi> PMID:16556608
- rho (rhomboid): rho<ve-1> PMID:7883070
- hh (hedgehog): hh<h9D> PMID:7958947
- N (Notch): N<Ax-P8> PMID:8325244; N<Chp>
- gro (groucho): gro<1> PMID:7588079
- IP3K2 (Inositol 1,4,5-triphosphate kinase 2): IP3K2<wy-1>
- ash2 (absent, small, or homeotic discs 2): ash2<I1> (somatic clone) PMID:12068954
- thv (thick vein): thv<1>
- elA (elbow A): elA<1> PMID:9175495
- Adv (Additional veins): Adv<1> PMID:12502252; Adv<1>
- zfh2 (Zn finger homeodomain 2): zfh2<MS209> PMID:12591247
- wls (wntless): wls<7E4> (somatic clone) PMID:17108000
- Sarm (Sterile alpha and Armadillo motif): Sarm<896> (somatic clone, conditional) PMID:24958874
